# PMC2715501__F1

Organism: Homo sapiens
Source: Harmonizome dataset PFOCR Pathway Figure Associations 2023
Set type: pathway

Study background (Pathway Figure Optical Character Recognition, )

Genes (8):
CYP11A1, AR, CYP11B1, HSD17B1, HSD17B2, CYP11B2, HSD11B2, HSD17B3

Study: PMC2715501
Link: https://pfocr.wikipathways.org/figures/PMC2715501__F1.html
